Organism: Caenorhabditis elegans
Source: WormEnrichr library GO Molecular Function GeneRIF Predicted zscore
Set type: genes predicted for the term from their co-expression with genes already linked to it

Genes (200):
aat-5, abts-3, acy-1, acy-2, aex-3, aexr-3, amt-3, apt-9, arcp-1, arrd-17, avr-14, bug-1, C03H5.6, C26D10.6, cab-1, cah-2, cah-6, cal-4, camt-1, ccb-1, cdka-1, cest-19, cha-1, cho-1, ckk-1,
ckr-1, ckr-2, clh-2, clip-1, cmk-1, cpna-5, daf-37, daf-5, dgk-1, dgk-3, dgk-5, DH11.5, dmsr-1, dmsr-8, dop-2, dop-3, dop-5, drn-1, dyn-1, eat-4, egl-19, egl-2, egl-21, egl-8, exp-2,
F10E7.9, F19C6.3, F21D12.3, F28E10.1, F32B5.7, F54C9.7, F54E4.3, F54G2.1, flp-1, fmil-1, frm-3, frm-8, frpr-9, gar-1, gar-2, gbb-1, gbb-2, glb-24, glb-25, glc-3, glr-5, gnrr-4, gpa-7, gpcp-1, H01G02.3,
H10E21.5, hif-1, ida-1, ilcr-1, inx-1, jip-1, jnk-1, jph-1, K05F1.6, kcc-2, kcnl-1, kin-1, kin-2, kvs-3, lec-3, lev-10, lgc-39, lgc-46, lgc-56, lgc-58, lge-1, lim-9, madd-4, marc-5, mec-1,
mfsd-6, mgl-2, mgl-3, mpz-1, nanp-1, nca-2, ncx-4, nep-11, nep-21, nep-26, nhr-1, nlp-14, nlp-8, npr-16, npr-2, npr-3, npr-7, nrsn-1, nrx-1, nssp-60, nssp-70, olrn-1, pde-1, pde-3, pde-4,
pdf-1, pdfr-1, pghm-1, pitp-1, plc-1, pll-1, prhg-1, ptl-1, ptp-3, qui-1, rab-3, rbf-1, rga-6, rgs-6, rhgf-1, rimb-1, rpy-1, sad-1, sbt-1, seb-3, shl-1, sipa-1, slo-1, slo-2, sng-1,
snt-1, snt-4, sol-1, srsy-2, sue-1, sul-2, syd-1, T12A7.2, T28D6.4, T28D6.5, tag-180, tax-6, tbc-16, tbc-8, tmc-1, tom-1, tpa-1, trk-1, trp-2, twk-17, twk-2, twk-43, tyra-3, ubc-17, unc-1,
unc-10, unc-103, unc-104, unc-13, unc-14, unc-17, unc-18, unc-2, unc-25, unc-31, unc-36, unc-41, unc-43, unc-58, unc-7, unc-77, unc-79, unc-80, unc-9, VM106R.1, W05H12.1, Y54G2A.26, Y73F8A.5, ZC581.9, ZK265.7

Set: acetylcholine receptor activity (GO:0015464)
